Set: Suicidal ideation
Species: Homo sapiens
Database: Enrichr library PheWeb 2019
Set type: genes mapped to variants associated with a trait
Resource: http://pheweb.sph.umich.edu/

Genes (23):
PITPNB, LOXL2, CHEK2, TRAPPC9, SMURF1, CRBN, UBL3, ZNF365, FLJ00325, TTC28, ZNRF3, NXPH2, PIK3CD, EPHB1, XBP1, NLRP8, PDGFD, SH3GL3, TRRAP, LGALS3BP, CCDC117, TICAM2, TDRD15
